Organism: Caenorhabditis elegans
Source: Gene Ontology annotations
Aspect: biological process
Evidence codes: IMP mutant phenotype; NAS non-traceable author statement

Genes annotated directly (17):
- apc-1 (Anaphase-promoting complex subunit 1): involved in, NAS PMID:11861581
- apc-10 (Anaphase-promoting complex subunit 10): involved in, NAS PMID:11861581
- apc-11 (Anaphase-promoting complex subunit 11): involved in, NAS PMID:11861581
- apc-2 (Anaphase-promoting complex subunit 2): involved in, NAS PMID:11861581
- cdc-26 (Anaphase-promoting complex subunit CDC26): involved in, NAS PMID:11861581
- cdk-2 (Cyclin-dependent kinase 2;cyclin-dependent kinase): involved in, IMP (happens during embryo development) PMID:17115027
- cyb-3 (G2/mitotic-specific cyclin-B3): involved in, IMP (happens during embryo development) PMID:17115027
- cye-1 (G1/S-specific cyclin-E): involved in, IMP (happens during embryo development) PMID:17115027
- emb-1 (Anaphase-promoting complex subunit emb-1): involved in, NAS PMID:11861581
- emb-27: involved in, NAS PMID:11861581
- emb-30 (Abnormal embryogenesis protein 30): involved in, NAS PMID:11861581
- gfi-3 (Protein gfi-3): involved in, NAS PMID:11861581
- mat-1: involved in, NAS PMID:11861581
- mat-3: involved in, NAS PMID:11861581
- sam-4 (BLOC-1-related complex subunit 5): involved in, NAS PMID:11861581
- skr-2 (Skp1-related protein): involved in, IMP PMID:11864567
- such-1 (Suppressor of spindle checkpoint defect 1): involved in, NAS PMID:11861581

Complexes and other annotated entities (1):
- Anaphase-promoting complex: involved in, NAS PMID:11861581

Further genes annotated to more specific terms (39):
gld-4 cdk-1 him-17 rbx-1 rmh-1 dpy-28 cdc-25.2 met-2 syp-2 cul-2 elc-1 mog-2 cdc-25.3 cdc-25.4 nmad-1 uri-1 bub-3 fem-3 wee-1.1 zyg-11 kin-18 etc-1 atx-2 lip-1 rpb-6
atz-1 gld-2 wee-1.3 cdc-25.1 plk-2 oma-1 pch-2 mei-1 fbf-1 oma-2 pzf-1 rmif-2 ppfr-1 gld-3

GO term: regulation of meiotic cell cycle
Any process that modulates the rate or extent of progression through the meiotic cell cycle.
Identifier: GO:0051445
Synonyms: meiotic cell cycle modulation; meiotic cell cycle regulation; modulation of meiotic cell cycle progression; regulation of meiotic cell cycle progression; regulation of progression through meiotic cell cycle
Parent terms: is a regulation of cell cycle; is a regulation of reproductive process
Regulates: regulates meiotic cell cycle
Child terms with annotated genes: regulation of meiotic nuclear division (16); positive regulation of meiotic cell cycle (30); negative regulation of meiotic cell cycle (11); regulation of cell cycle switching, mitotic to meiotic cell cycle (1)
